CDH11 (Homo sapiens): relations recorded in MSigDB transcription factor motif sets

CDH11 has its expression controlled by FOXO4; LEF1; PITX2.